Organism: Drosophila melanogaster
Source: TransmiR v3, ChIP-seq

Level 1: binding at a predicted promoter (77):
- dme-mir-4948
- dme-mir-4954
- dme-mir-4915
- dme-mir-1000
- dme-mir-2489
- dme-mir-929
- dme-mir-4967
- dme-mir-100
- dme-mir-306
- dme-mir-9388
- dme-mir-4968
- dme-let-7
- dme-mir-4984
- dme-mir-4955
- dme-mir-4914
- dme-mir-4962
- dme-mir-2283
- dme-bantam
- dme-mir-4949
- dme-mir-317
- dme-mir-9384
- dme-mir-966
- dme-mir-967
- dme-mir-4969
- dme-mir-184
- dme-mir-1015
- dme-mir-2282
- dme-mir-4958
- dme-mir-4972
- dme-mir-10
- dme-mir-2493
- dme-mir-9b
- dme-mir-982
- dme-mir-34
- dme-mir-281-2
- dme-mir-11
- dme-mir-2496
- dme-mir-375
- dme-mir-4977
- dme-mir-315
- dme-mir-10404
- dme-mir-125
- dme-mir-33
- dme-mir-281-1
- dme-mir-998
- dme-mir-1001
- dme-mir-303
- dme-mir-276a
- dme-mir-4956
- dme-mir-4971
- dme-mir-4981
- dme-mir-9c
- dme-mir-4951
- dme-mir-8
- dme-mir-13b-2
- dme-mir-999
- dme-mir-4960
- dme-mir-iab-8
- dme-mir-2a-1
- dme-mir-308
- dme-mir-4910
- dme-mir-1013
- dme-mir-9375
- dme-mir-965
- dme-mir-7
- dme-mir-4974
- dme-mir-9377
- dme-mir-9376
- dme-mir-79
- dme-mir-277
- dme-mir-4940
- dme-mir-4918
- dme-mir-9374
- dme-mir-3642
- dme-mir-2b-2
- dme-mir-1012
- dme-mir-2a-2

Transcription factor: pita
